# retinitis pigmentosa 40

Organism: Xenopus tropicalis
Source: Alliance of Genome Resources disease annotations
Evidence codes: IEA electronic annotation

A retinitis pigmentosa that has material basis in mutation in the PDE6B gene on chromosome 4p16.

Associated genes (1):
- pde6b (phosphodiesterase 6B): implicated via orthology, IEA based on PDE6B (Hsa), Pde6b (Mmu)

Identifier: DOID:0110375
Synonyms: Rod-cone dysplasia 1; Rod-cone dysplasia 1a; RP40
Parent terms: is a autosomal recessive disease; is a retinitis pigmentosa
